# tympanosclerosis

Organism: Homo sapiens
Source: Alliance of Genome Resources disease annotations
Evidence codes: IAGP association of genotype and phenotype; IEA electronic annotation; IEP expression pattern

The formation of dense connective tissue in the TYMPANIC MEMBRANE that does not necessarily cause or lead to loss of hearing.

Associated genes (3):
- CAT (catalase): marker, IEP PMID:14710000
- TLR4 (toll like receptor 4): implicated, IAGP PMID:19398177
- ENPP1 (ectonucleotide pyrophosphatase/phosphodiesterase 1): implicated via orthology, IEA based on Enpp1 (Mmu)

Identifier: DOID:1214
Synonyms: intratympanic tympanosclerosis; myringoscleroses; myringosclerosis; tympanic calcification; tympanoscleroses
Parent terms: is a auditory system disease; is a tympanic membrane disease
